Organism: Homo sapiens
Source: Enrichr library GTEx Aging Signatures 2021
Set type: genes differentially expressed between older and younger samples
Resource: https://gtexportal.org/

Up-regulated or higher (250):
AADACL4, ABCB5, ACTA2-AS1, ADGRF4, ADGRF5P1, ADGRG4, ADH4, AGXT, AHSG, ALDH1L1-AS2, ALKAL2, ALPP, ANGPTL5, ANKRD20A17P, ANKRD30B, APOB, APOF, APOH, ATP11A-AS1, BMP3, BMS1P22, BRCC3P1, BRS3, BSN-DT, BTBD10P1,
C10orf90, C4BPB, C9, CACNA1B, CALCR, CALHM3, CCAT2, CCBE1, CDHR4, CEACAM3, CES1P1, CILP, CIMAP1C, CMA1, CNTNAP3C, COL6A5, COMP, CPA3, CRP, CXCL8, CYP11B1, CYP1A1, CYP4A11, CYP4F60P, CYP4Z1,
DCDC2C, DCXR-DT, DDX59-AS1, DIPK1C, DKK1, DMRT2, DYNLT5, ECEL1P2, EMX2, EMX2OS, ERAS, FABP1, FAM106A, FAM169BP, FAM238A, FAM86KP, FAM9B, FAT3, FER1L6-AS2, FGA, FGB, FGFBP2, FILNC1, FKBP6, FOLR2,
FOXD1, FOXG1, FRZB, GALR1, GAPLINC, GARIN1B, GATA5, GKN1, GLYAT, GLYATL2, GNL2P1, GPR12, GPR15, GPR45, GRAMD4P8, GREM2, GRID2, GXYLT1P5, HDC, HMX1, HOXD1, HPR, HTR6, IFNG-AS1, IL2,
IL2RA, ITLN1, JCHAIN, KCNA5, KCNJ3, KDM5D, KIR2DL3, KLRC2, KPNA4P1, KRT24, KRTAP5-7, LEP, LEPR, LGR5, LHX8, LILRB5, LINC00278, LINC00330, LINC00504, LINC00602, LINC00636, LINC00670, LINC00964, LINC01088, LINC01122,
LINC01291, LINC01482, LINC01940, LINC02172, LINC02177, LINC02287, LINC02292, LINC02325, LINC02388, LINC02561, LINC02688, LINC02829, LINC02872, LIPF, LOC100129066, LOC100131496, LOC100133252, LOC100419654, LOC100419679, LOC100419824, LOC100420802, LOC101927023, LOC101927855, LOC101928228, LOC101928266,
LOC157273, LOC400036, LOC440700, LOC441204, LOC644909, LOC729707, MAT1A, MMP23A, MRPL23-AS1, MS4A4A, MS4A4E, MTCO1P31, MTCO2P16, MTDHP3, MTND4P24, MTND5P1, MYO1A, MYO5BP2, NAA11, NCF4-AS1, NMBR, NTRK3, NXF3, NXNL1, NYAP2,
OR13C2, OR2Q1P, OR2V1, OR52P1, OR7E28P, P2RX2, PCDHA8, PGA3, PGA4, PGC, PGM5P4-AS1, PITX2, PIWIL1, PKD1P2, PKD1P5, PLA2G4E-AS1, PLK5, PNCK, POU3F4, POU5F1P6, PPBP, PRKY, PRM1, PRM2, PROK1,
PSAT1P3, PSME2P4, RHOXF1-AS1, RN7SL434P, RN7SL838P, RNU6-762P, RNVU1-15, RNY1P13, RPL17P15, RPL21P54, RPL23AP3, RPL27P9, RPL7AP22, RPS4Y1, RXFP2, SEMA6A-AS2, SHISA3, SHOX2, SIGLEC1, SIM1, SLC22A16, SLC24A3-AS1, SLC7A3, SLIRP-OT1, SOAT2,
SPHKAP, SPTA1, SULT2A1, TAS2R18P, TAS2R46, TAS2R50, TBXT, TMEM150B, TMEM92, TMSB4Y, TOX3, TPSB2, TPSD1, TSPAN8, TTTY10, TTTY14, TUBAL3, TUBAP8, TXLNGY, USP9Y, VCX3B, VNN1, VSTM2A, XCL2, ZFY

Down-regulated or lower (250):
METTL15P3, OR2B6, HMGCS2, H1-5, BCRP4, RNU6-1061P, BCAS1, UMODL1-AS1, SLC24A2, KRT14, MAFA-AS1, SSX1, TAS2R1, RPL7P49, GCM1, CRH, TMEM196, CBLN2, LINC01519, SRRM4, CLEC2L, CLCA2, RPS26, GRHL3, GPR42,
GAPDHP46, LORICRIN, CTAGE15, SMARCE1P1, GFAP, ISL1, LOC100421100, UMODL1, GSTT3P, MUCL1, SLC25A52, CELF5, RNF113B, SMYD1, IL11, USP32P1, LOC100652999, GALR3, MIR205HG, ETV4, PAX6, OR52N3P, SIK1, TECTB, GABRG2,
ATP10B, KCTD4, CT45A11P, RPS2P15, NXPH4, HJV, COLEC10, NEUROD1, OPALIN, KRT16, LINC01213, LOC646666, HS6ST2, GCKR, DLL3, LINC01483, MYH7, RIMBP3B, GLP1R, CNTNAP2, ZBED2, BMP10, LCN2, SFTA2, PPIAL4D,
IL36RN, ANKRD30BL, ST8SIA3, LINC00858, BCAR4, EEF1A2, FATE1, BHLHA15, MRTFA-AS1, BOLA2B, ACTA1, GGT6, RPS2P28, OLFM3, SULT1E1, GAL, SEPTIN7P10, SOHLH2, SCGN, SLC30A10, RPSAP6, RAET1K, RPS26P31, PRMT8, MYL2,
DPP10, VDAC2P4, HCN4, SHD, POSTN, THAP12P5, HTR1E, XIRP2, KRTAP16-1, SPMAP2L, MB, MYPN, CD164L2, CKM, LOC101927571, MYBPC2, C19orf81, GPS2P1, EIF5AL1, TMPRSS11B, RPL18AP4, TRARG1, KRT77, PHEX-AS1, GAD2,
DMRTB1, KLHL40, MYH1, NETO1, RPL14P4, LINC02685, NKX2-2, FBN2, HHIPL2, UNC5D, ERP27, TUNAR, VWA5B1, LMOD2, RPL10P2, GABRA5, MAGEL2, LINC02159, IZUMO2, XIST, OR7E158P, PDZK1IP1, MTCO3P11, KRT18P38, MYBPC1,
LOC101927143, TNR, MYH2, ACY3, CNMD, RNU6ATAC16P, LAMP3, ZFP57, CACNA1S, KLK13, LINC02571, SACK1A-AS1, MARCHF10, HSFX3, RN7SL862P, IGF2BP3, LINC01516, KRT18P18, LINC01504, FAM171A2, SSC4D, GABRG3, CAMK1G, RGS20, CNEP1R1P1,
LINC02048, SLITRK1, MYL1, LOC105370906, CRYBG2, CNTNAP4, SPINK7, LOC400710, STARD6, RPL7AP53, CR2, ELAVL4, ADGRF1, LOC100419700, AHCYP2, CACNG2, LINC01446, PPP1R14D, GLDC, PGDP1, GRIN1, H2BC8, MS4A12, RNU6-853P, LIPN,
KLK6, CCR3, MIR9-3HG, ALDH3B2, SFTA1P, DHRS2, CTAG2, KCNG3, CXCL17, PMP2, NRAP, SPRR2A, SLN, MYL4, RPS3AP15, TNNT1, AMER2, SCUBE1-AS2, KLK8, IMMTP1, CDRT15, STMN2, PSAPL1, TNFSF11, MAB21L3,
CPA4, SLC25A3P1, ARPP21, TBX5-AS1, NRSN1, KPRP, RIMBP3, LOC646870, MOG, SND1-IT1, DIO1, TERT, MYH6, LINC02037, DSG1, HYAL4, MISP, RPL27P4, CCKBR, RPL21P42, GDA, CASP14, SMIM9, FFAR3, SMN2

Set: GTEx Thyroid 20-29 vs 30-39
